Set: Human papillomavirus type 72b E6 protein (gene: E6)
Species: Homo sapiens
Database: Enrichr library Virus-Host PPI P-HIPSTer 2020
Set type: human proteins that interact, or are predicted to interact, with a virus or viral protein
Resource: http://phipster.org/

Genes (10):
ATM, SRC, RBL1, CDK2, RB1, STAT1, STAT3, RBL2, GRB2, BAG3
